# intestinal volvulus

Organism: Homo sapiens
Source: Harmonizome dataset DISEASES Text-mining Gene-Disease Association Evidence Scores
Set type: disease
Association: gene-disease associations from automated text-mining of biomedical literature
Measurement: association by text-mining

Genes (72):
- SRCIN1 (SRC kinase signaling inhibitor 1)
- L3MBTL3 (L3MBTL histone methyl-lysine binding protein 3)
- MFF (mitochondrial fission factor)
- LAX1 (lymphocyte transmembrane adaptor 1)
- QRSL1 (glutaminyl-tRNA amidotransferase subunit QRSL1)
- ISX (intestine specific homeobox)
- LHFPL5 (LHFPL tetraspan subfamily member 5)
- DAAM2 (dishevelled associated activator of morphogenesis 2)
- KDELR1 (KDEL endoplasmic reticulum protein retention receptor 1)
- MRO (maestro)
- PTDSS1 (phosphatidylserine synthase 1)
- PYY (peptide YY)
- AKR1D1 (aldo-keto reductase family 1 member D1)
- CLMP (CXADR like cell adhesion molecule)
- TAS1R1 (taste 1 receptor member 1)
- PNLIP (pancreatic lipase)
- ATRX (ATRX chromatin remodeler)
- SMC1A (structural maintenance of chromosomes 1A)
- IGLV3-10 (immunoglobulin lambda variable 3-10)
- ATP12A (ATPase H+/K+ transporting non-gastric alpha2 subunit)
- BCKDHB (branched chain keto acid dehydrogenase E1 subunit beta)
- ATP4A (ATPase H+/K+ transporting subunit alpha)
- GPT (glutamic--pyruvic transaminase)
- FMN1 (formin 1)
- THEM4 (thioesterase superfamily member 4)
- IGLL5 (immunoglobulin lambda like polypeptide 5)
- USF2 (upstream transcription factor 2, c-fos interacting)
- CCK (cholecystokinin)
- ALMS1 (ALMS1 centrosome and basal body associated protein)
- NIPBL (NIPBL cohesin loading factor)
- PRODH (proline dehydrogenase 1)
- AGA (aspartylglucosaminidase)
- CSN3 (casein kappa)
- CAMP (cathelicidin antimicrobial peptide)
- CRLF1 (cytokine receptor like factor 1)
- MGAM (maltase-glucoamylase)
- ATG16L1 (autophagy related 16 like 1)
- CDIPT (CDP-diacylglycerol--inositol 3-phosphatidyltransferase)
- NONO (non-POU domain containing octamer binding)
- XDH (xanthine dehydrogenase)
- FDPS (farnesyl diphosphate synthase)
- NBPF10 (NBPF member 10)
- PPY (pancreatic polypeptide)
- NDUFS3 (NADH:ubiquinone oxidoreductase core subunit S3)
- PITX2 (paired like homeodomain 2)
- GAST (gastrin)
- SLC12A3 (solute carrier family 12 member 3)
- SST (somatostatin)
- UBE2K (ubiquitin conjugating enzyme E2 K)
- LATS1 (large tumor suppressor kinase 1)
- CRP (C-reactive protein)
- TNNI3 (troponin I3, cardiac type)
- LRP2 (LDL receptor related protein 2)
- LARS1 (leucyl-tRNA synthetase 1)
- MB (myoglobin)
- LIG3 (DNA ligase 3)
- HTRA1 (HtrA serine peptidase 1)
- ADAM17 (ADAM metallopeptidase domain 17)
- HP (haptoglobin)
- PGRMC1 (progesterone receptor membrane component 1)
- HPR (haptoglobin-related protein)
- ALB (albumin)
- ENO1 (enolase 1)
- TRIM37 (tripartite motif containing 37)
- TNNT2 (troponin T2, cardiac type)
- ALPG (alkaline phosphatase, germ cell)
- ALPP (alkaline phosphatase, placental)
- ALPL (alkaline phosphatase, biomineralization associated)
- GAL (galanin and GMAP prepropeptide)
- HPGDS (hematopoietic prostaglandin D synthase)
- ANK1 (ankyrin 1)
- DECR1 (2,4-dienoyl-CoA reductase 1)
